microRNA set: 22908386
Species: Rattus norvegicus
Database: miEAA, miRBase Pubmed precursor

microRNAs (34):
rno-mir-1298, rno-mir-1839, rno-mir-1843a, rno-mir-3068, rno-mir-3072, rno-mir-3075, rno-mir-3099, rno-mir-3102, rno-mir-344g, rno-mir-344i, rno-mir-6314, rno-mir-6315, rno-mir-6316, rno-mir-6317-1, rno-mir-6317-2, rno-mir-6318, rno-mir-6319-1, rno-mir-6319-2, rno-mir-6320, rno-mir-6321, rno-mir-6322, rno-mir-6323, rno-mir-6324, rno-mir-6325, rno-mir-6326,
rno-mir-6327, rno-mir-6328, rno-mir-6329, rno-mir-6330, rno-mir-6331, rno-mir-6332, rno-mir-6333, rno-mir-6334, rno-mir-679
